Organism: Mus musculus
Source: miEAA, miRTarBase mature

microRNAs (1):
- mmu-miR-541-5p

microRNA set: BC029214
